acetyl-CoA synthetase activity
Drosophila melanogaster, Gene Ontology annotations

Catalysis of the reaction: acetate + ATP + CoA = acetyl-CoA + AMP + diphosphate.

Identifier: GO:0003987
Synonyms: acetate-CoA ligase activity; acetyl-coenzyme A synthetase activity
Parent terms: is a CoA-ligase activity
Aspect: molecular function
Evidence codes: IBA biological aspect of ancestor; IEA electronic annotation; ISS sequence or structural similarity

Genes annotated directly (3):
- DIP2 (DISCO Interacting Protein 2): enables, IEA; ISS
- CG6432 (uncharacterized protein): enables, IEA
- AcCoAS (Acetyl Coenzyme A synthase): enables, IEA; IBA
